Las1 complex
Mus musculus, Gene Ontology annotations

A four subunit complex, that comprises all the necessary RNA processing enzymes (endonuclease, polynucleotide kinase, and exonuclease) to mediate 'cistronic rRNA transcript ITS2 (internal transcribed spacer) cleavage' (GO:0000448).

Identifier: GO:0090730
Parent terms: is a endoribonuclease complex; is a protein kinase complex; is a exoribonuclease complex; part of cytosol
Aspect: cellular component
Evidence codes: IEA electronic annotation

Genes annotated directly (1):
- Las1l (LAS1-like (S. cerevisiae)): part of, IEA
